# PMC3124103__F1

Organism: Homo sapiens
Source: Harmonizome dataset PFOCR Pathway Figure Associations 2023
Set type: pathway

Transcription factor NFKB regulates the cellular response to inflammatory and oxidant stress, as well as stretch (Pathway Figure Optical Character Recognition, )

Genes (7):
EGR1, MMP9, ICAM1, SOD2, PLG, SOD1, HGF

Study: PMC3124103
Link: https://pfocr.wikipathways.org/figures/PMC3124103__F1.html
